# DOLASTATIN-10

Organism: Homo sapiens
Source: Harmonizome dataset DGIdb Drug Targets 2026
Set type: drug
Association: protein-drug associations by data aggregation and curation
Measurement: association by data aggregation

Genes (16):
TUB TUBB2A TUBB TUBA1C TUBB2B TUBA3E TUBA3C TUBB4A TUBA4A TUBB3 TUBB6 TUBB8 TUBA1B TUBB4B TUBA1A TUBB1

Link: https://dgidb.org/results?searchType=drug&searchTerms=DOLASTATIN-10
